Organism: Homo sapiens
Source: Alliance of Genome Resources disease annotations
Evidence codes: IAGP association of genotype and phenotype

Associated genes (1):
- PKHD1L1 (PKHD1 like 1): implicated, IAGP

Disease: autosomal recessive nonsyndromic deafness 124
An autosomal recessive nonsyndromic deafness characterized by congenital progressive sensorineural hearing loss that has material basis in homozygous or compound heterozygous mutation in the PKHD1L1 gene on chromosome 8q23.
Identifier: DOID:0070676
Synonyms: autosomal recessive deafness 124; AUTOSOMAL RECESSIVE NONSYNDROMIC HEARING LOSS 124; DFNB124; PKHD1L1-RELATED DISORDER
Parent terms: is a autosomal recessive nonsyndromic deafness
